# ADP-ribose diphosphatase activity

Organism: Caenorhabditis elegans
Source: Gene Ontology annotations
Aspect: molecular function
Evidence codes: IBA biological aspect of ancestor; IEA electronic annotation

Catalysis of the reaction: ADP-ribose + H2O = AMP + D-ribose 5-phosphate.

Genes annotated directly (3):
- ndx-2 (Putative nudix hydrolase 2): enables, IBA
- ndx-6 (Putative nudix hydrolase 6): enables, IEA; IBA
- C50F4.16 (Uridine diphosphate glucose pyrophosphatase NUDT14): enables, IEA

Identifier: GO:0047631
Synonyms: adenosine diphosphoribose pyrophosphatase activity; ADPR-PPase activity
Parent terms: is a pyrophosphatase activity
